# regulation of system process

Organism: Macaca mulatta
Source: Gene Ontology annotations
Aspect: biological process
Further genes annotated only to more specific terms: 304
Evidence codes: IEA electronic annotation

Any process that modulates the frequency, rate or extent of a system process, a multicellular organismal process carried out by any of the organs or tissues in an organ system.

Genes annotated directly (2):
- DMD (dystrophin): involved in, IEA
- CORIN (corin, serine peptidase): involved in, IEA

Identifier: GO:0044057
Parent terms: is a regulation of multicellular organismal process
Regulates: regulates system process
Child terms with annotated genes: regulation of nervous system process (55); regulation of digestive system process (24); regulation of endocrine process (25); regulation of excretion (3); regulation of respiratory system process (4); regulation of muscle system process (129); regulation of renal system process (10); regulation of transport across blood-brain barrier (1); regulation of blood circulation (144)
